Organism: Homo sapiens
Source: miEAA, miRTarBase mature

microRNAs (1):
hsa-miR-26b-5p

microRNA set: BATF
